Organism: Arabidopsis thaliana
Source: miEAA, miRBase Seed family mature

microRNAs (2):
- ath-miR394b-5p
- ath-miR394a

microRNA set: UGGCAUU
